Organism: Rattus norvegicus
Source: Gene Ontology annotations
Aspect: cellular component
Evidence codes: IBA biological aspect of ancestor; IDA direct assay; IEA electronic annotation; ISO sequence orthology; ISS sequence or structural similarity

Genes annotated directly (5):
- Litaf (lipopolysaccharide-induced TNF factor): is active in, IBA | located in, ISS; ISO
- Npc1 (NPC intracellular cholesterol transporter 1): is active in, IEA; ISO
- Gfap (glial fibrillary acidic protein): located in, IDA (part of liver) PMID:20797626
- Cdip1 (cell death-inducing p53 target 1): is active in, IBA | located in, ISS; ISO
- Borcs5 (BLOC-1 related complex subunit 5): is active in, IBA | located in, IEA; ISO

GO term: cytoplasmic side of lysosomal membrane
The leaflet of the lysosomal membrane that faces the cytoplasm, including any protein embedded in, attached to, or peripherally associated with it.
Identifier: GO:0098574
Synonyms: external leaflet of lysosomal membrane; external side of lysosomal membrane
Parent terms: is a cytoplasmic side of membrane; part of lysosomal membrane
